Organism: Caenorhabditis elegans
Source: WormBase anatomy annotations

Genes expressed here (9):
- cho-1 (High-affinity choline transporter 1): WBPaper00049020
- egl-2 (Potassium voltage-gated channel protein eag): WBPaper00059520
- lgc-35 (Gamma-aminobutyric acid receptor subunit beta): WBPaper00046442
- lin-29 (C2H2-type domain-containing protein;Zinc finger transcription factor lin-29): WBPaper00003403
- mab-3 (Protein male abnormal 3): uncertain, WBPaper00004324
- sra-1 (Serpentine receptor class alpha-1): WBPaper00002314
- sra-6 (Serpentine receptor class alpha-6): WBPaper00002314
- top-1 (DNA topoisomerase 1): WBPaper00040927
- unc-17 (Vesicular acetylcholine transporter unc-17): WBPaper00049020

Structure: SPVL
Sensory neuron of copulatory spicle in male, cilliated, open to outside at tip of spicule
Identifier: WBbt:0004964
Parent terms: is a SPV; part of copulatory spicule left
